esg (escargot)
Drosophila melanogaster, ChIP-Atlas target genes

Method: ChIP-seq peaks within 5 kb of the transcription start site, averaged over public experiments; at most 1,000 genes are listed

Genes ranked by mean peak score (1000):
ssx, CG3719, CG32813, AMPKalpha, mRpL34, Rho1, Dg, CG8414, grsm, Spc25, Cyp304a1, CG14384, Acsx4, Acsx3, Acsx2, ken, Mtpbeta, mtgo, CG31815, fz4, CG8300, coro, CG9447, caup, mfrn,
Ipp, Gp93, ova, eEF1delta, CG5708, Sfp38D, CG31680, CG17472, CG17470, wls, CG14142, Alg10, Adck5, wtrw, CG17816, ArgRS-m, Pp2B-14D, amd, Lim3, trx, red, ihog, SA1, Gas41, Fgop2,
Dip-B, CG9288, CG9286, CG42375, Vsx2, Ubc10, Dhit, CG5033, Sfxn1-3, Cont, ORY, mas, Ero1L, CG18675, ncd, ca, Etfb, CG7789, ss, Kr-h1, kdn, ND-B16.6, CG3847, vvl, grnd,
CG10283, CG9380, Tm1, CG45218, CG9663, CG3277, atl, Wsck, Syx18, MtnF, brv3, Tsp3A, Seipin, Pi4KIIIalpha, Tie, CG11353, Rtca, CG4199, CG4194, CG4045, CG4025, lilli, NTPase, psq, CG44666,
CG43711, CG43710, CG43709, jing, koko, Wdr37, Vti1b, Vha100-2, CG7685, Eaf, CG43267, CG43123, CG1701, Lsp2, Ir68b, DEF8, CG5645, CG34241, Atg12, scrib, CG17834, fax, Serinc, Map60, CG30338,
CG1902, CG1827, Ip6k, TbCMF46, CG5885, CG4598, CG4594, CG4592, CG42366, RtcB, Pax, CG13085, Alp12, RpL24-like, Exd2, Dtd, CG5281, CG5276, nht, so, cype, TotM, Ncoa6, CG14022, cmet,
cana, galla-1, exu, Fem-1, Xpc, Trpm, CG8152, gce, CG5877, Bcs1, Tomosyn, CG2540, CG15728, Aven, pxb, Vha55, Snx3, Not10, TFAM, Rh5, Nfs1, Hacd1, EloB, CG5412, CG18787,
Sema2b, CG43187, Ssk, CG42674, Rbsn-5, PAPLA1, bocks, P58IPK, CG8312, CG6724, CG17127, Vps2, Sld5, RpL34a, PIG-P, Exo84, Ak1, Tcs6, Trmt61, CG14543, pbl, CG8281, Tmem43, lncRNA:CR32368, kay,
fig, raskol, msi, ZnT86D, Tctp, SdhC, RpS25, CG8173, CG4820, dve, Vsx1, fzr, sug, CG13319, Srrm234, RpL23A, RabX5, CG7974, CG13930, fus, Vha14-1, Pdk1, Impbeta11, Gmppa, CG30091,
yki, Rap2l, Gpat4, SCAP, HisRS, Ggt-1, CG6470, CG14591, Bx, Mvl, Cortactin, AnxB9, Hsp70Ba, ara, dsx, COX7AL2, sc, CycB3, kermit, Lpin, CG8708, Sdb, nudC, CG9674, Kap3,
CG34348, Targ2, Targ1, CG10512, CG10510, CG10508, fs(1)N, DAAM, mnb, CtBP, CG12985, bun, LpR2, CG5418, milt, Dys, toc, eEF1gamma, CG10098, CG10068, Alh, Cdc14, LanB1, Tsp29Fb, Tsp29Fa,
Argl, cN-IIIB, CG3356, Muc26B, CG31639, Prp16, CG11590, Sox21a, SNF4Agamma, Eaf6, CG5151, CG33796, CG33795, His4:CG33909, His4:CG33905, His4:CG33903, His4:CG33901, His4:CG33889, His4:CG33887, His4:CG33885, His4:CG33883, His4:CG31611, His3:CG33866, His3:CG33863, His3:CG33860,
His3:CG33857, His3:CG33854, His3:CG33851, His3:CG33848, His3:CG33845, His3:CG33842, His3:CG33839, His3:CG33836, His3:CG33833, His3:CG33815, His3:CG33812, His3:CG33809, His3:CG33806, His3:CG33803, His3:CG31613, His2B:CG33910, His2B:CG33902, His2B:CG17949, His2A:CG33829, His2A:CG33826, His2A:CG33823, His2A:CG33820, His2A:CG33817, His2A:CG33814, His2A:CG33808,
His2A:CG31618, His1:CG33831, His1:CG33828, His1:CG33825, His1:CG33822, His1:CG33819, His1:CG33816, His1:CG33813, His1:CG33810, His1:CG31617, CG31668, Nedd4, Edc3, THADA, Hers, Tpc2, RpL41, NaCP60E, tio, CG31693, Spase12, FipoQ, Diedel, CG2321, CG2310,
CG2006, Manf, CG14879, CAP, fkh, e(y)2b, alphaTub84B, Tailor, del, Dap160, pths, Tim9b, Pstk, Naa20A, MKP-4, CG14221, CG14212, mRpL14, Raf, CG40472, Sox14, PPP1R15, olf413, Unc-115b, Unc-115a,
slgA, bbx, Eogt, CG3609, CG3597, CG15390, Atxn7, tum, Uba3, Echs1, CG6553, CG30485, lin-52, babos, VepD, CG6044, CG15772, CG15771, CG15093, His4:CG33899, His4:CG33897, His4:CG33895, His4:CG33893, His4:CG33891, His3:CG33830,
His3:CG33827, His3:CG33824, His3:CG33821, His3:CG33818, His2B:CG33908, His2B:CG33906, His2B:CG33904, His2B:CG33900, His2B:CG33898, His2B:CG33896, His2B:CG33894, His2B:CG33892, His2B:CG33890, His2B:CG33888, His2B:CG33886, His2B:CG33884, His2B:CG33882, His2B:CG33880, His2B:CG33878, His2B:CG33876, His2B:CG33874, His2B:CG33872, His2B:CG33870, His2B:CG33868, His2A:CG33865,
His2A:CG33862, His2A:CG33850, His2A:CG33847, His2A:CG33844, His2A:CG33841, His2A:CG33838, His2A:CG33835, His2A:CG33832, His1:CG33834, Sox21b, Tsp86D, Sodh2, SelR, Fdh, CG4596, tHMG1, Rgk3, Pfdn5, CG5953, CG5376, Mrp5, CG17186, CCT1, Ask1, Arc42,
ASPP, mael, CG32454, CG14450, CG11367, MED19, CG5577, CG5567, pasi2, gish, drn, CG43797, CG43774, CG43773, CG34176, CG15423, CG15422, Aduk, heph, CG2003, Sema2a, ghi, Nf-YA, CG4161, CG3529,
CG3448, Srg3, Bet3, RpS19a, Rok, CG9777, inaE, His4:CG33907, His1:CG33852, His1:CG33807, CtsB, CheB38c, CG9331, amrt, Paip2, CG31342, CG14383, okr, mlt, mesh, bnk, Trf4-1, IntS4, Chd1, CG3558,
CG1544, CG12112, Bem46, Ube3a, Tsp2A, Picot, Naa30A, MTPAP, CG7600, CG42671, CG34458, CG34457, CG11409, PGRP-LC, PGRP-LA, His4:CG33881, His4:CG33879, His4:CG33877, His4:CG33869, His1:CG33864, His1:CG33849, His1:CG33846, His1:CG33843, His1:CG33840, His1:CG33837,
His1:CG33804, His1:CG33801, isoQC, btl, Pex1, CG5969, CG32428, psidin, Scamp, PIG-L, CG11655, Ahcy, Abd-B, rno, mri, NitFhit, CG42788, Pdp1, CG32365, ref(2)P, ida, Ubi-p63E, Tep4, Sc2, Gr63a,
Exn, Ccz1, CG45002, CG43077, CG3764, Lamtor4, CG10337, Lmpt, promL, MFS14, CG15096, Ns3, Lrpprc2, CG14787, CG14785, CG6891, CCKLR-17D3, nclb, CG45075, CG30016, CG30015, Cam, Acsl, vnd, Maf1,
Ntf-2, CG1532, CG1529, CG10874, Zasp52, Prp31, Msh6, CG7011, CG6878, CG33465, CG5819, CG7289, CG15362, CG15356, Myc, CG1640, Srrm1, RpS4, CG42335, CG31549, CG31548, CG31546, CG31198, CG12171, CG12170,
twi, CG42741, Cph, cue, Psa, esg, disco, Pex19, Pde11, Mt2, Ced-12, CG6712, e(y)3, Sec61gamma, Rcd-1, CG9171, CG7239, CG14005, CG12237, CG11034, Doa, CG33203, mld, REPTOR, Pcl,
Hsf, CG13625, svr, CG17778, sim, pre-mod(mdg4)-O, pre-mod(mdg4)-N, pre-mod(mdg4)-AA, mth, mod(mdg4), Tsp42Eg, Tsp42Ef, RhoGAP18B, Ptpmeg, CG43647, WASp, chrb, RabGGTb, Sbat, SMC1, Prx6a, Hsp68, CG8814, CG6000, Ifrd1,
dsh, Tango6, RanBPM, Pa1, Nak, CG12896, CG12895, bib, H15, shot, Pgant9, CG4367, CG4362, Orp8, siz, Polr3E, CG10584, CG10581, mib1, bsf, Ntf-2r, CG7766, CG33127, CG11912, CG11911,
Bx42, Arfrp1, AP-1gamma, Tlk, Hr39, CG31626, cora, Drp1, CG7137, CG31038, egr, CG1371, Tim17b2, MEP-1, CG42245, mamo, lic, hep, fog, ben, Tob, CG42354, CG34330, Vha16-1, CG33919,
Obp69a, Ncc69, Hsp60A, heca, Xrp1, Nadk1a, Nadk1b, CG18371, rhea, hry, nwk, bol, Use1, Ser7, RpS20, Fancd2, Dif, Dhpr, CG8031, CG5043, CG45061, CG45060, CG4020, CG32695, CG17271,
CG17270, CG12236, CG12118, CG12115, CG12106, CG12057, CG12056, CG11656, muc, hth, hpo, Rep, Oseg6, GramD1B, CG16926, CG15120, CG32452, CG14451, ArfGAP3, gudu, CG5149, ush, out, Inx2, Galphai,
Eip74EF, E(spl)m7-HLH, E(spl)m6-BFM, E(spl)m5-HLH, Cpr67Fb, CG43798, CG43439, CG32388, CG15635, BG642163, Aps, pico, Tim17a2, Pink1, Nup205, ND-ASHI, Mcm6, Hph, Fum2, Fum1, CG9743, CG3198, CG15531, CG7631, CG18480,
tara, cad, Pka-R2, LeuRS-m, Dhc64C, CG33725, CG12128, CG10660, Wdr62, Smyd4-4, SkpB, Got1, CysRS, CG31663, CG30094, CG18343, CG15358, His4:CG33875, His4:CG33873, His4:CG33871, His2A:CG33859, His2A:CG33856, His2A:CG33853, His1:CG33861, His1:CG33858,
His1:CG33855, Kpc1, CG42542, Galphao, sdt, cic, Mad, CG9812, CG3520, CG30411, CG14442, CG14441, CG14440, CG1354, CARPB, pkaap, opa, en, crp, bark, baf, Cka, CG7367, CG12963, dome,
Ubqn, CG32795, cbt, CG2100, CG1239, CG1236, jigr1, Wdr82, Tsp42Ea, Trim9, Synd, Ptpmeg2, Pp2A-29B, CG31223, CG30159, CG17292, Atf3, Adss, Shrm, Pcyt1, CG32313, br, Mur2B, eIF2D, RpL14,
Pglym78, Nelf-E, CG6282, CG5989, CG14511, CG11882, ball, Lerp, IntS12, His2Av, RpS28a, Mgat2, Axn, mip40, Tis11, Tab2, Fkbp12, CkIalpha, CG42709, CG15365, CG10970, AANATL4, RhoGAP5A, Pop1, Mlc-c,
Dad, chb, AsnS, Ac78C, sbb, Dscam1, Cpr64Ad, vri, Usp32, Rab8, egl, Proc-R, Pdha, Paics, CG7024, CG34105, CG13560, CG12491, CG11300, PolA2, CG9855, CG34112, CG31064, CG17991, CG14646,
sens-2, RhoL, Mat1, Hexo2, CG8149, CG7220, CG2004, CG1785, Daao1, mus304, mRpS26, Zw, Ssu72, Polr3D, CG14223, CG13698, CG11200, CG10383, CG10341, CG10338, Duba, CG42832, prc, mRpL55, lute,
cdi, Muc68E, LRR, Cyp1, Coq9, CG9917, CG6040, CG43896, CG42397, CG32579, CG30496, CG14125, Brf, ATPsynD, InR, Gp150, bru2, Pex3, Pdi, GATAe, FucTA, CG32147, CG12316, Arp2, mRpL49,
Coq8, CG4645, Flad1, CG4404, Brms1, m-cup, fan, Nulp1, Mst27D, Mnn1, Det, CG5292, Smug, Fhos, CG5346, CG33099, CG33093, sqz, Nsun5, Eglp4, Eglp2, CG42359, CG11779, bbg, MESK4,
Lrch, Lk, EMC2B, CLIP-190, CG42758, CG34039, Cipc, CG31274, CG18622, CG17329, CG11147, CG11029, zfh1, pirk, Rae1, ND-B12, Itpr, CG42365, CG42364, CG42363, CG42362, w, Mob2, Jwa, Grip71
